GO term: CERF complex
Species: Xenopus tropicalis
Database: Gene Ontology annotations
Description: An ISWI complex that contains an ATPase subunit of the ISWI family (specifically SNF2L in mammals, which contain two ISWI homologs) and a CECR2 homolog. In mammals, CERF is involved in regulation of transcription from RNA polymerase II promoters.
Identifier: GO:0090537
Parent terms: is a ISWI-type complex
Aspect: cellular component
Evidence codes: IBA biological aspect of ancestor; IEA electronic annotation

Genes annotated directly (1):
- cecr2 (CECR2, histone acetyl-lysine reader): part of, IEA; IBA
